GO term: negative regulation of programmed necrotic cell death
Species: Bos taurus
Database: Gene Ontology annotations
Description: Any process that decreases the frequency, rate or extent of programmed necrotic cell death.
Identifier: GO:0062099
Parent terms: is a negative regulation of programmed cell death; is a regulation of programmed necrotic cell death
Regulates: negatively regulates programmed necrotic cell death
Child terms with annotated genes: negative regulation of necroptotic process (4)
Aspect: biological process
Evidence codes: IEA electronic annotation

Genes annotated directly (1):
- NOL3 (nucleolar protein 3): involved in, IEA

Further genes annotated to more specific terms (4):
ADPRS, CASP8, MUTYH, RIPK1
